Organism: Candida albicans SC5314
Source: Gene Ontology annotations
Aspect: molecular function
Evidence codes: IMP mutant phenotype

Genes annotated directly (1):
- CDR3 (Cdr3p): enables, IMP PMID:11870854

GO term: phosphatidylethanolamine flippase activity
Catalysis of the movement of phosphatidylethanolamine from the exoplasmic to the cytosolic leaflet of a membrane, using energy from the hydrolysis of ATP.
Identifier: GO:0090555
Synonyms: phosphatidylethanolamine flippase activity (exoplasmic to cytosolic leaflet)
Parent terms: is a glycerophospholipid flippase activity
